Organism: Drosophila melanogaster
Source: FlyEnrichr library GO Biological Process GeneRIF
Set type: genes linked to the term through PubMed papers that mention both

Genes (10):
- if (inflated)
- scb (scab)
- TM9SF2 (Transmembrane 9 superfamily protein member 2)
- TM9SF4 (Transmembrane 9 superfamily protein member 4)
- PGRP-LC (Peptidoglycan recognition protein LC)
- mys (myospheroid)
- mTor (mechanistic Target of rapamycin)
- htt (huntingtin)
- InR (Insulin-like receptor)
- drpr (draper)

Gene list: phagocytosis, engulfment (GO:0006911)
